# MIT domain binding

Organism: Gallus gallus
Source: Gene Ontology annotations
Aspect: molecular function
Evidence codes: IEA electronic annotation

Binding to a MIT protein domain. The MIT domain is found in vacuolar sorting proteins, spastin (probable ATPase involved in the assembly or function of nuclear protein complexes), and a sorting nexin, which may play a role in intracellular trafficking.

Genes annotated directly (3):
- CAPN7 (calpain 7): enables, IEA
- IST1 (IST1, ESCRT-III associated factor): enables, IEA
- CHMP1B (charged multivesicular body protein 1B): enables, IEA

Identifier: GO:0090541
Parent terms: is a protein domain specific binding
